Organism: Mus musculus
Source: Gene Ontology annotations
Aspect: biological process
Evidence codes: IBA biological aspect of ancestor; IEA electronic annotation; IMP mutant phenotype; ISO sequence orthology; ISS sequence or structural similarity

Genes annotated directly (8):
- Hpx (hemopexin): acts upstream of or within, IMP (positively regulates type II interferon-mediated signaling pathway) PMID:18641331
- Irgm2 (immunity-related GTPase family M member 2): involved in, ISO
- Parp9 (poly (ADP-ribose) polymerase family, member 9): involved in, IMP PMID:27796300; IBA; IEA; ISO
- Irgm1 (immunity-related GTPase family M member 1): involved in, IMP (occurs in macrophage) PMID:16888103; ISO
- Nlrc5 (NLR family, CARD domain containing 5): involved in, ISS; IBA; IEA; ISO
- Igtp (interferon gamma induced GTPase): involved in, ISO
- Txk (TXK tyrosine kinase): involved in, IEA; ISO
- Med1 (mediator complex subunit 1): acts upstream of or within, IMP PMID:18339625

GO term: positive regulation of type II interferon-mediated signaling pathway
Any process that increases the rate, frequency or extent of an interferon-gamma-mediated signaling pathway.
Identifier: GO:0060335
Synonyms: positive regulation of immune interferon-mediated signaling pathway; positive regulation of interferon-gamma-mediated signalling pathway
Parent terms: is a positive regulation of cytokine-mediated signaling pathway; is a positive regulation of response to type II interferon; is a regulation of type II interferon-mediated signaling pathway
Regulates: positively regulates type II interferon-mediated signaling pathway
